Organism: Homo sapiens
Source: miEAA, miRPathDB GO Biological process mature

microRNAs (1):
hsa-miR-5681a

microRNA set: positive regulation of exocytosis
